GO term: apolipoprotein A-I-mediated signaling pathway
Species: Mus musculus
Database: Gene Ontology annotations
Description: The series of molecular signals initiated by apolipoprotein A-I binding to its receptor on the surface of a target cell, and ending with the regulation of a downstream cellular process, e.g. transcription.
Identifier: GO:0038027
Synonyms: apolipoprotein A-I-mediated signalling pathway
Parent terms: is a cell surface receptor signaling pathway
Aspect: biological process
Evidence codes: IDA direct assay; IEA electronic annotation; IMP mutant phenotype; ISO sequence orthology

Genes annotated directly (5):
- Abca1 (ATP-binding cassette, sub-family A member 1): involved in, IEA
- Abca7 (ATP-binding cassette, sub-family A member 7): involved in, IDA PMID:12917409; IMP PMID:20495215; ISO
- Itgav (integrin alpha V): involved in, IEA; ISO
- Itgb3 (integrin beta 3): involved in, IEA; ISO
- Rhoa (ras homolog family member A): involved in, IEA; ISO
